VMA21 (Saccharomyces cerevisiae): relations recorded in curated interaction databases

VMA21 interacts with ALG1 (IntAct/BioGRID) [PMID 16093310]; CDC73 (BioGRID) [PMID 22940862]; FPR2 (BioGRID) [PMID 22940862]; NAB2 (BioGRID) [PMID 19840948]; SSA1 (BioGRID) [PMID 22940862].